microRNA set: tRNA transcription by RNA polymerase III (GO:0042797)
Species: Homo sapiens
Database: miEAA, GO Annotations indirect mature

microRNAs (239):
hsa-miR-484 hsa-miR-6771-5p hsa-miR-3929 hsa-miR-4282 hsa-miR-4505 hsa-miR-1295b-5p hsa-miR-4763-3p hsa-miR-875-3p hsa-miR-5571-5p hsa-miR-4446-5p hsa-miR-6807-5p hsa-miR-3689c hsa-miR-6747-3p hsa-miR-6820-3p hsa-miR-4728-5p hsa-miR-6516-5p hsa-miR-1199-5p hsa-miR-6127 hsa-miR-1976 hsa-miR-610 hsa-miR-3118 hsa-miR-6810-5p hsa-miR-615-3p hsa-miR-423-3p hsa-miR-1207-3p
hsa-miR-8073 hsa-miR-6892-3p hsa-miR-6721-5p hsa-miR-744-5p hsa-miR-4755-5p hsa-miR-660-3p hsa-miR-6785-5p hsa-miR-6799-5p hsa-miR-4794 hsa-miR-3612 hsa-miR-760 hsa-miR-3937 hsa-miR-3192-5p hsa-miR-3925-3p hsa-let-7c-5p hsa-miR-23c hsa-miR-3688-5p hsa-miR-3689b-3p hsa-miR-92a-3p hsa-miR-1207-5p hsa-miR-320a-3p hsa-miR-6511a-5p hsa-miR-3184-3p hsa-miR-505-5p hsa-miR-188-5p
hsa-miR-1260b hsa-miR-6883-5p hsa-miR-6715b-3p hsa-miR-652-3p hsa-miR-199b-5p hsa-miR-6848-5p hsa-miR-1304-3p hsa-miR-222-3p hsa-miR-3689a-3p hsa-miR-3160-3p hsa-miR-4308 hsa-miR-891a-3p hsa-miR-3130-5p hsa-miR-6779-5p hsa-miR-513c-3p hsa-miR-1910-3p hsa-miR-665 hsa-miR-30a-5p hsa-miR-935 hsa-miR-571 hsa-miR-4428 hsa-miR-7160-5p hsa-miR-3173-3p hsa-miR-26b-5p hsa-miR-1-3p
hsa-miR-1324 hsa-miR-6751-3p hsa-miR-4722-3p hsa-miR-6128 hsa-miR-4266 hsa-miR-134-5p hsa-miR-4477b hsa-miR-1299 hsa-miR-4673 hsa-miR-5006-3p hsa-miR-1912-3p hsa-miR-6866-3p hsa-miR-3606-3p hsa-miR-1827 hsa-miR-3650 hsa-miR-6500-5p hsa-miR-186-3p hsa-miR-3652 hsa-miR-3913-3p hsa-miR-28-5p hsa-miR-4510 hsa-miR-2682-5p hsa-miR-6499-3p hsa-miR-1237-5p hsa-miR-1273h-5p
hsa-miR-216a-5p hsa-miR-485-5p hsa-miR-122-5p hsa-miR-34a-5p hsa-miR-4433a-3p hsa-miR-30c-5p hsa-miR-6806-5p hsa-miR-873-5p hsa-miR-1321 hsa-miR-3144-5p hsa-miR-455-3p hsa-miR-130a-5p hsa-miR-30b-3p hsa-let-7e-3p hsa-miR-6722-3p hsa-miR-34b-5p hsa-miR-6842-3p hsa-miR-877-3p hsa-miR-6884-5p hsa-miR-6808-5p hsa-miR-558 hsa-miR-4514 hsa-miR-4302 hsa-miR-10a-5p hsa-miR-4676-5p
hsa-miR-6869-5p hsa-miR-489-3p hsa-miR-6746-5p hsa-miR-199a-5p hsa-miR-6797-5p hsa-miR-6829-3p hsa-miR-4793-5p hsa-miR-1249-5p hsa-miR-383-3p hsa-miR-4723-3p hsa-miR-3162-5p hsa-miR-650 hsa-miR-4726-3p hsa-miR-6727-3p hsa-miR-4739 hsa-miR-7-5p hsa-miR-3191-3p hsa-let-7a-5p hsa-miR-4768-3p hsa-miR-1296-5p hsa-miR-1251-5p hsa-miR-550a-3p hsa-miR-6129 hsa-miR-4487 hsa-miR-3164
hsa-miR-1247-3p hsa-miR-378a-5p hsa-miR-6791-3p hsa-miR-1182 hsa-miR-4772-3p hsa-miR-4633-3p hsa-miR-4259 hsa-miR-6780a-5p hsa-miR-1200 hsa-miR-23b-3p hsa-miR-623 hsa-miR-4488 hsa-miR-204-5p hsa-miR-24-3p hsa-let-7d-3p hsa-miR-6846-3p hsa-miR-494-3p hsa-miR-1911-3p hsa-miR-23a-3p hsa-miR-4692 hsa-miR-4482-5p hsa-miR-3663-5p hsa-miR-449c-5p hsa-miR-6890-3p hsa-miR-324-5p
hsa-miR-575 hsa-miR-6502-3p hsa-miR-6787-3p hsa-miR-221-5p hsa-miR-4478 hsa-miR-7150 hsa-miR-6760-5p hsa-miR-211-5p hsa-miR-149-3p hsa-miR-3183 hsa-miR-6736-3p hsa-miR-642a-5p hsa-miR-4756-5p hsa-miR-4779 hsa-miR-941 hsa-miR-200c-5p hsa-miR-4697-5p hsa-miR-3139 hsa-miR-29b-1-5p hsa-miR-4722-5p hsa-miR-4777-3p hsa-miR-6846-5p hsa-miR-6133 hsa-miR-1909-3p hsa-miR-4652-5p
hsa-miR-4433b-3p hsa-miR-544b hsa-miR-331-3p hsa-miR-486-3p hsa-miR-7106-5p hsa-miR-4279 hsa-miR-3646 hsa-miR-6893-5p hsa-miR-4649-3p hsa-miR-4645-5p hsa-miR-7977 hsa-miR-4695-5p hsa-miR-766-3p hsa-miR-4430 hsa-miR-4324 hsa-miR-4284 hsa-miR-6715a-3p hsa-miR-664a-5p hsa-miR-6130 hsa-miR-644a hsa-miR-598-3p hsa-miR-940 hsa-let-7b-5p hsa-miR-4327 hsa-miR-765
hsa-miR-513a-3p hsa-miR-708-5p hsa-miR-6769b-3p hsa-miR-498-5p hsa-miR-4786-5p hsa-miR-4736 hsa-miR-124-3p hsa-miR-6891-5p hsa-miR-3665 hsa-miR-2276-5p hsa-miR-4680-5p hsa-let-7e-5p hsa-miR-5787 hsa-miR-16-5p
